USF1 (upstream transcription factor 1)
Homo sapiens, ChEA3 tissue library, adipose

Content: genes co-expressed with the factor in samples of this tissue

Co-expressed genes (300):
CCNDBP1, SULT1A1, B3GAT2, FAM76A, FGF8, CD3G, CDC42SE1, RNASEH2B, MIA2, SLC60A2P1, KAT8, DPP6, LANCL3, CYCSP35, ELAVL3, GBP1P1, PPM1N, U2AF1L4, TIAL1, RPGRIP1, CTD-2062F14.2, SLC25A48, TTC39C, SLX4IP, CELF5,
EFR3B, MS4A2, BCDIN3D, KCNMB4, FGF18, CDKL1, AC091493.1, KCNJ3, RP11-43P5.1, CACNA1A, DYNLT2, ADRB1, ZNG1E, KXD1, SCUBE1, PRCP, C16orf54, STX3, FMR1, CFAP157, ZNF688, DCLRE1C, ZNF333, SPATA4, ZNF280B,
GPR35, MARVELD2, LRRC37A, GPR85, SDC3, PPIL6, MIR1915HG, MMACHC, SHISA2, SLC30A7, UBTFL9, COA6, RSRC1, PCDHB1, CCR4, STK31, ZNF836, ABCD4, HNF1B, CPNE5, ALG14, CNKSR2, RPS3AP46, GJD2, SHROOM1,
VRK3, TNFSF13B, ZNF66, RP4-569D19.5, GPATCH2, SRSF6, RBMXP4, PIGX, RP11-628J14.1, STAG2, SLC26A4, CD47, ANKRD13D, SYCP3, EMX2, KBTBD7, HMGN1P14, RAD51C, SERAC1, ARL4A, WNT3, BTBD9, MPZL3, BROX, FTOP1,
PAK3, PCNX2, MS4A10, CELF4, ADNP, RP11-473P24.2, MYO3B, MYOG, PRRT2, METTL9, EEF1A1P31, RP11-93O17.2, RP11-354K4.1, SEC63P2, RP5-928E24.4, KIAA1210, SAMD12, RP11-179A10.2, TMEM121B, KRTAP5-4, HTATSF1P1, RP11-159K7.1, MKI67P1, OR4F6, RP11-375N9.2,
CH507-42P11.1, OR7E148P, DNAJC19P1, TBC1D3JP, MTRF1LP2, RP3-455H14.1, CBX1P2, SLC35G3, UBE2V1P9, PRAMEF17, HMGN1P30, RP11-349G13.3, PTGES3P3, YBX2P1, PHF5AP1, ZNF284, STK33P1, PGBD4, RPS2P45, OR7E21P, RP4-673D20.6, GRM3, AANAT, TIMM50, NEUROD1,
CYP51A1P2, RP11-525E9.1, OR7E55P, RP11-334E6.2, THRAP3P1, RP11-356C4.6, AP000357.4, IL1RAPL1, AC008686.1, CCNL2P1, STRIP2, GBA3, RPL7P10, RP3-347M6.2, AC009948.7, RP11-109N23.5, RP11-451G4.2, DPF3, ABC7-42418200C9.1, TUBBP2, ZNF578, CENPUP2, RP11-603J24.7, Z69890.1, UBTFL11,
AOC1, TNRC18P3, MDGA2, TRIM72, NFE2L3P1, ABC13-47656900H15.1, SLC13A1, MIP, BRD7P1, USP27X, CCNI2, BIRC7, RP11-47F1.1, RP11-72K17.1, DCUN1D3, NMD3, MRPS23, MEMO1, TPT1P4, MEIOSIN, RPL6P2, MTHFD2P1, NLGN3, RP11-694O4.1, SCYL3,
HSPA1B, EEF1A1P33, RPS4XP13, TOX4, RP11-567O18.1, SHOX, NIFKP4, CTD-2521M24.13, AC005752.10, PPIAL4G, RP11-350G24.2, CRB1, CTB-60B18.10, LTB4R, NOL4, ARHGAP44, SPATA17, NRBF2P5, MYO15A, RPS13P2, ZNF414, WI2-89927D4.1, RP11-680E19.1, AC140076.1, FAM234B,
LLNLF-187D8.1, ZNF527, EPHX4, METTL2A, ZNF652, RP11-423E7.1, RP11-38O23.4, PCDH17, GRIN2A, RIPPLY3, VAMP2, RPS7P1, ZNF546, ERCC4, RAD52, RP11-480O10.2, UNC93B3, FGF12, TMEM144, STPG2, ZNF100, RP11-548H18.2, ETFBKMT, PCDHB9, SMIM18,
MARVELD3, FBXO21, CTD-2017C7.3, AFMID, AC138517.6, PSMC1P2, OPRK1, RP11-571F15.3, C10orf67, VDAC1P8, SERBP1P5, MAFF, KB-1980E6.2, PPIE, LRRC19, RP11-101E3.5, PDE11A, LIN52, TAGLN2P1, SYT12, POU2F3, TBC1D7, FAM110D, RP1-179N16.3, SLITRK5,
CLC, FTH1P11, HDAC9, SUZ12P1, WDR36, MIMS1, TPI1P1, SENP2, FBXL17, PITX1, PARD6B, TUBBP1, AC074141.3, PCSK6, LRRC4C, MIX23, NKX3-1, OTUD4P1, ASB15, NTNG1, CTD-2369P2.10, TAS2R3, SLC41A2, TRIM45, BPNT1
